Compound: thioridazine
Species: Homo sapiens
Database: DSigDB
Evidence: approved drug, ChEMBL activity

Targets (4):
- CBX1 (chromobox 1): Potency 28183.8 nM
- ATXN2 (ataxin 2): Potency 25118.9 nM
- DRD1 (dopamine receptor D1): Potency 2818.4 nM
- EHMT2 (euchromatic histone lysine methyltransferase 2): Potency 17782.8 nM
